Organism: Rattus norvegicus
Source: Gene Ontology annotations
Aspect: biological process
Evidence codes: ISO sequence orthology

Genes annotated directly (3):
- LOC134486712 (platelet glycoprotein 4-like): involved in, ISO
- Cd36l1 (CD36 molecule like 1): involved in, ISO
- Cd36 (CD36 molecule): involved in, ISO

Further genes annotated to more specific terms (25):
Stk25 Crhr2 Eif2ak2 Pdcd10 Ripk2 Arl6ip5 Inava Scimp Hmgcr Tlr4 Clec7a Mapk8ip2 Nod2 Taok2 Sema4c Igfbp6 Taok3 Il1b Il1a Mid1 Klhdc10 Nod1 Tgfb2 Taok1 Card9

GO term: positive regulation of stress-activated protein kinase signaling cascade
Any process that activates or increases the frequency, rate or extent of signaling via the stress-activated protein kinase signaling cascade.
Identifier: GO:0070304
Synonyms: positive regulation of SAPK signaling pathway; positive regulation of stress-activated protein kinase signaling pathway; positive regulation of stress-activated protein kinase signalling pathway; up regulation of stress-activated protein kinase signaling pathway; up-regulation of stress-activated protein kinase signaling pathway; upregulation of stress-activated protein kinase signaling pathway
Parent terms: is a regulation of stress-activated protein kinase signaling cascade; is a positive regulation of intracellular signal transduction
Regulates: positively regulates stress-activated protein kinase signaling cascade
Child terms with annotated genes: positive regulation of stress-activated MAPK cascade (25)
